# RUNX2 (part 1 of 2)

Organism: Homo sapiens
Source: Harmonizome dataset ChEA Transcription Factor Targets
Set type: transcription factor
Association: target gene-transcription factor associations from low-throughput or high-throughput transcription factor functional studies
Measurement: association by data aggregation

runt-related transcription factor 2. This gene is a member of the RUNX family of transcription factors and encodes a nuclear protein with an Runt DNA-binding domain. This protein is essential for osteoblastic differentiation and skeletal morphogenesis and acts as a scaffold for nucleic acids and regulatory factors involved in skeletal gene expression. The protein can bind DNA both as a monomer or, with more affinity, as a subunit of a heterodimeric complex. Mutations in this gene have been associated with the bone development disorder cleidocranial dysplasia (CCD). Transcript variants that encode different protein isoforms result from the use of alternate promoters as well as alternate splicing. [provided by RefSeq, Jul 2008] (NCBI Entrez Gene Database, 860)

Genes (3322):
A2M, A2ML1, A4GALT, AACS, AADAT, AARSD1, AASDH, ABAT, ABCA1, ABCA12, ABCA4, ABCB10, ABCB5, ABCB9, ABCC1, ABCC8, ABCD3, ABCE1, ABCF1, ABCG1, ABHD6, ABLIM2, ABRA, ABTB2, ACAA1,
ACAD10, ACAP2, ACBD3, ACBD6, ACCSL, ACKR3, ACMSD, ACO1, ACOX3, ACOXL, ACP6, ACSBG2, ACSL3, ACSL6, ACSM3, ACSS1, ACSS3, ACTB, ACTBL2, ACTG2, ACTL7B, ACTN1, ACTR2, ACTRT1, ACVR1,
ADAM22, ADAM23, ADAM29, ADAM7, ADAMTS3, ADAMTS6, ADAMTSL1, ADAMTSL2, ADAMTSL3, ADARB2, ADARB2-AS1, ADCK1, ADCY7, ADD2, ADGRA1, ADGRA3, ADGRD1, ADGRF1, ADGRF5, ADGRL2, ADGRL3, ADI1, ADPGK, ADPRHL1, ADRA1A,
ADRA2C, ADRB1, AEBP2, AFAP1, AFF2, AFF3, AFG3L2, AGAP4, AGBL1, AGO1, AGPAT5, AGR2, AGT, AGTPBP1, AHI1-DT, AHRR, AIMP1, AIPL1, AJM1, AKAP14, AKAP8, AKAP9, ALCAM, ALDH2, ALDH8A1,
ALG10B, ALG13, ALG8, ALK, ALKAL2, ALLC, ALOX12P2, ALOX5AP, ALPP, AMBP, AMELX, AMFR, AMPD3, AMY1C, ANAPC1, ANAPC10, ANAPC4, ANAPC5, ANGPTL1, ANGPTL2, ANGPTL3, ANGPTL4, ANGPTL5, ANK2, ANK3,
ANKDD1A, ANKH, ANKMY1, ANKRD10, ANKRD20A4P, ANKRD20A8P, ANKRD26P1, ANKRD30B, ANKRD30BL, ANKRD33B, ANKRD46, ANKRD49, ANKRD50, ANKRD55, ANKRD6, ANKS1B, ANO1, ANO7, ANOS1, ANXA2, ANXA5, ANXA6, AP3M2, AP3S1, APBB2,
APC, APCDD1, APEX2, APOD, APOH, APOL3, AQP9, ARAP2, ARFGAP2, ARFGAP3, ARFGEF2, ARHGAP11B, ARHGAP20, ARHGAP21, ARHGAP26, ARHGAP27, ARHGAP44, ARHGAP6, ARHGEF10, ARHGEF10L, ARHGEF12, ARHGEF18, ARHGEF3, ARHGEF37, ARHGEF9,
ARID1B, ARL4A, ARL4C, ARL5B, ARL5C, ARL9, ARMH1, ARPC3, ARRDC5, ARSB, ARSJ, ARSL, ASAH1, ASAH2, ASAP1, ASAP1-IT1, ASB1, ASB17, ASB18, ASB3, ASB8, ASCC3, ASCL4, ASTN1, ASXL2,
ASXL3, ATAD2B, ATF1, ATF2, ATF7IP, ATF7IP2, ATG12, ATG4A, ATG4B, ATG4C, ATIC, ATOH1, ATOH8, ATP10B, ATP10D, ATP11A, ATP11C, ATP2A2, ATP2C1, ATP5MC3, ATP5PO, ATP6AP1L, ATP6AP2, ATP6V1E2, ATP6V1G3,
ATP7B, ATP8A1, ATP8A2, ATPSCKMT, ATRN, ATXN1, ATXN1L, ATXN3, ATXN3L, ATXN7, ATXN7L1, AUTS2, AVPR1A, AWAT2, AXDND1, AZIN1, AZIN2, B3GALT1, B3GAT1, B3GNT7, B4GALNT3, B4GALT1, B4GALT3, B4GALT5, B9D1,
BABAM1, BABAM2, BACE1, BAG3, BANP, BARHL2, BARX1, BARX2, BASP1, BASP1-AS1, BAZ1B, BBS10, BBS5, BBS9, BCAP31, BCL2A1, BCL2L14, BCL6, BCL7B, BCLAF3, BCOR, BDH1, BEND5, BFSP1, BHLHE41,
BICD1, BICD2, BIRC7, BLK, BLTP3B, BMP15, BMP3, BMP4, BMP6, BMPR2, BNC2, BNIP3, BOC, BOD1L1, BOD1L2, BORCS5, BORCS6, BPIFA4P, BPIFB1, BPIFB4, BPY2B, BRAP, BRD3, BRINP2, BRINP3,
BRMS1L, BROX, BSX, BTBD2, BTBD3, BTBD9, BTD, BTG1, BTRC, BUD13, C10orf105, C11orf24, C11orf87, C12orf75, C15orf61, C16orf89, C1orf21, C1orf53, C1orf94, C1QTNF3, C1QTNF7, C1QTNF9B, C20orf203, C2orf15, C2orf76,
C5orf15, C5orf46, C6orf118, C8orf34, C9orf153, C9orf43, CA5A, CA8, CACNA1C, CACNA1E, CACNA2D2, CACNA2D3, CADM1, CADM2, CALB2, CALM1, CALN1, CALR3, CAMK1D, CAMK2D, CAMKK2, CAMKMT, CAMSAP1, CAMSAP3, CAND1,
CANT1, CAPG, CAPN11, CAPN13, CAPN6, CAPN8, CAPZA1, CAPZA2, CARD11, CARD6, CARD8, CARMIL2, CASK, CASZ1, CAT, CATSPER2, CAV1, CBFA2T2, CBLB, CBLN2, CBLN4, CBR4, CBX4, CCDC14, CCDC148,
CCDC158, CCDC169, CCDC174, CCDC190, CCDC25, CCDC27, CCDC28A, CCDC54, CCDC61, CCDC63, CCDC66, CCDC7, CCDC9, CCDC91, CCIN, CCL24, CCM2, CCN2, CCNG2, CCNI, CCNJ, CCNQP1, CCP110, CCSER2, CCT6B,
CCT8L2, CD101, CD14, CD1D, CD28, CD38, CD83, CD9, CD93, CD99L2, CDC42, CDC42BPA, CDC42EP3, CDC5L, CDC7, CDCA2, CDCP2, CDH11, CDH13, CDH18, CDH2, CDH20, CDH4, CDH5, CDH7,
CDH9, CDHR3, CDIN1, CDK14, CDK15, CDK20, CDK8, CDKL5, CDKN2C, CDO1, CDPF1, CDRT7, CDYL, CDYL2, CEACAM8, CEBPB, CEBPD, CEBPG, CELF4, CELSR1, CENPC, CENPE, CENPW, CEP128, CEP135,
CEP192, CEP350, CEP44, CEP72, CEP85L, CEP89, CES5A, CETN1, CETN3, CETN4P, CFAP126, CFAP144P1, CFAP184, CFAP299, CFAP300, CFAP44, CFAP46, CFAP47, CFAP69, CH25H, CHD2, CHD9, CHM, CHRAC1, CHRDL1,
CHRFAM7A, CHRM3, CHRNA2, CHRNA9, CHRNB4, CHRNE, CHST11, CHST12, CHST4, CHST8, CHURC1, CIB4, CIBAR2, CITED2, CKS2, CLASP1, CLASP2, CLC, CLCN3, CLCN4, CLDN17, CLDN23, CLEC3B, CLEC4F, CLEC7A,
CLIC2, CLIC4, CLIC5, CLIC6, CLINT1, CLIP4, CLK4, CLMN, CLN8, CLPTM1, CLPTM1L, CLSTN2, CLTA, CLVS1, CLXN, CMAS, CMC2, CMIP, CMKLR1, CMPK2, CMTR1, CNGA3, CNKSR2, CNKSR3, CNN3,
CNOT6, CNOT6L, CNPY1, CNTNAP4, CNTNAP5, COBL, COG2, COL12A1, COL21A1, COL22A1, COL25A1, COL28A1, COL4A5, COL4A6, COL5A2, COL6A3, COL6A4P2, COL6A6, COL9A3, COLEC10, COLEC12, COMMD9, COQ6, COQ7, COQ8A,
CORO2B, COX10, COX14, COX6C, COX7B2, COX8C, CPAP, CPEB2, CPEB3, CPLANE1, CPLX1, CPM, CPNE5, CPQ, CPSF2, CPXCR1, CPXM2, CRACR2A, CRAMP1, CREB3, CREB5, CRIPAK, CRIPTO3, CRISP1, CRISP3,
CRISPLD1, CRTC3, CRY1, CRYBG1, CRYGN, CSF2, CSK, CSMD1, CSNK1A1L, CSNK1E, CSNK2A3, CSRNP2, CSRNP3, CSTF2, CT45A3, CT83, CTAGE1, CTBP1-DT, CTBP2, CTDSPL, CTDSPL2, CTNNA1, CTNNA2, CTNNB1, CTNNBIP1,
CTNNBL1, CTNND2, CTPS2, CTSB, CTSC, CTSL, CTTN, CUL2, CUL9, CWC22, CWH43, CXCL12, CXCL2, CXCR2, CXCR2P1, CXCR4, CXorf38, CXorf49, CYB5D2, CYP1B1, CYP27C1, CYP2J2, CYP2R1, CYP4A22, CYP7A1,
CYP8B1, CYRIA, CYSLTR1, CYSLTR2, CYSTM1, CYTH1, CYTH3, DAAM1, DACH2, DACT2, DAG1, DAOA, DAP, DAPK1, DBX2, DCAF12L1, DCAF12L2, DCAF4L2, DCAF8L1, DCC, DCHS2, DCLK1, DCLK2, DCP1B, DCPH1,
DCSTAMP, DCT, DCTD, DCUN1D4, DDB1, DDX1, DDX11, DDX18, DDX27, DDX3X, DDX53, DDX60L, DEFA4, DEFB1, DEFB116, DEFB126, DEFB128, DEGS1, DELE1, DENND1A, DENND3, DEUP1, DFFB, DGKG, DGKH,
DGKK, DHCR7, DHX15, DIAPH2, DIAPH3, DIDO1, DIO1, DIO3, DIP2B, DIP2C, DIP2C-AS1, DIPK2A, DIPK2B, DIRAS2, DIRC1, DIRC3, DIS3L, DIS3L2, DKK2, DLC1, DLEU7, DLG1, DLG2, DLG3, DLG5,
DLGAP2, DLK1, DLL1, DMAC1, DMBT1, DMRTA1, DMRTB1, DMTF1, DMXL1, DNAAF9, DNAH10, DNAH17, DNAH8, DNAI3, DNAJA4, DNAJB4, DNAJB6, DNAJC1, DNAJC27, DNAJC3, DNAL1, DNASE1, DNASE1L3, DNASE2, DNER,
DNM1L, DOCK5, DOCK6, DOCK8, DOCK9, DONSON, DPF1, DPH5, DPH6, DPM1, DPP10, DPY19L2, DPY19L2P2, DPYSL2, DPYSL3, DPYSL5, DRAM1, DRC12, DRD1, DRD5, DSCAM, DSCAML1, DSCR4, DSPP, DST,
DTL, DTNA, DTNBP1, DTWD2, DTYMK, DUSP1, DUSP10, DUSP22, DUSP28, DUSP5, DUSP6, DYNC1I2, DYNLRB2, DYSF, E2F6, E2F8, EBF1, EBF2, EBF4, ECHDC2, ECSCR, EDA, EDEM1, EDN2, EDN3,
EDNRA, EEA1, EEF1AKMT2, EEF1D, EFCAB11, EFHB, EFNA2, EFNA5, EFNB1, EFR3A, EGFL6, EGFL7, EGFR, EHD1, EHF, EID2, EIF3B, EIF3H, EIF3M, EIF4E, EIF4EBP2, EIF4G3, EIF5B, EIPR1, ELAVL3,
ELAVL4, ELF1, ELF2, ELFN1, ELOA, ELOB, ELP3, EMCN, EML1, EMSY, EMX2, EN1, ENC1, ENDOG, ENO1, ENOX2, ENPEP, ENPP4, ENPP5, ENPP7, ENTREP2, EOLA2, EPAS1, EPB41, EPB41L1,
EPB41L4B, EPB41L5, EPC2, EPCIP, EPGN, EPHA4, EPHA5, EPHA6, EPHB1, EPHB6, EPHX2, EPN2, EPS15, EPYC, ERAL1, ERC1, ERC2, ERGIC1, ERI1, ERICH1, ERICH3, ERICH6, ERP29, ESD, ESM1,
ESPNL, ESR1, ESR2, ESRG, ESRRG, ESYT2, ETAA1, ETNPPL, ETS1, ETS2, ETV1, ETV7, EVC2, EVL, EXOC4, EXOC5, EXOC6B, EXOC8, EXT1, F11, F13A1, F3, F7, F9, FA2H,
FAAH2, FABP2, FADD, FAF2, FAM107B, FAM110A, FAM110B, FAM133A, FAM135A, FAM13A, FAM149A, FAM153CP, FAM156A, FAM157A, FAM167A, FAM169A, FAM169BP, FAM181B, FAM184A, FAM184B, FAM185A, FAM20C, FAM27E5, FAM47A, FAM47B,
FAM47C, FAM53A, FAM76B, FAM8A1, FAM9B, FANCC, FANCL, FAP, FAR2, FARSA, FAT1, FAT3, FAXDC2, FBXL12, FBXL18, FBXL2, FBXO11, FBXO15, FBXO16, FBXO2, FBXO28, FBXO3, FBXO31, FBXO34, FBXO36,
FBXO38, FBXO4, FBXO42, FBXO47, FBXO6, FBXO9, FBXW2, FBXW7, FCAR, FCHO1, FCSK, FDCSP, FDX1, FEM1B, FER1L6, FERD3L, FES, FFAR3, FGD2, FGD4, FGF12, FGF14, FGF18, FGF3, FGF9,
FGFRL1, FGG, FGGY, FH, FHDC1, FHIP2A, FHIT, FHL2, FIGN, FJX1, FKBP5, FLI1, FLJ16779, FLJ36000, FLJ36777, FLJ42393, FLJ42627, FLNB, FLRT1, FLRT2, FLT1, FLT3, FMN2, FMNL3, FMO9P,
FMR1-AS1, FN1, FNBP1, FNBP1L, FNDC3B, FNDC9, FOCAD, FOSL2, FOXD1, FOXD2, FOXD4L1, FOXE1, FOXF1, FOXF2, FOXI1, FOXJ2, FOXL1, FOXN1, FOXQ1, FRG1, FRMD1, FRMPD2B, FRY, FSTL1, FSTL4,
FSTL5, FUBP1, FUNDC1, FUNDC2P2, FXYD2, FXYD4, FYB2, FYN, FZD1, FZD10, FZD8, FZD9, G0S2, G2E3, GAB1, GAB2, GABRA4, GABRA5, GABRG3, GABRQ, GADD45GIP1, GAK, GAL, GALC, GALK2,
GALNT14, GALNT15, GALNT17, GALNT7, GALNTL6, GALR1, GAR1, GARIN2, GARIN6, GAS7, GASK1A, GATA1, GATA2, GATA3, GATA5, GATA6, GATB, GATD3, GBA2, GBE1, GBP5, GBP6, GBX1, GC, GCC2,
GCFC2, GCN1, GDF1, GDF15, GEMIN4, GEN1, GFI1B, GFM1, GFOD3P, GFRA1, GFRA2, GFRAL, GGTA1P, GGTLC1, GHR, GIMAP6, GJA3, GJB5, GK2, GLCCI1, GLI2, GLI3, GLIS3, GLOD5, GLRB,
GLRX3, GLT1D1, GLUD2, GLYATL1, GLYATL2, GMDS, GNAI1, GNAL, GNAO1, GNAQ, GNAS, GOLGA2P5, GOLGA5, GOLGA6B, GOLGA6L1, GOLGA6L6, GOLGA6L9, GOLGA8A, GOLGA8DP, GOLPH3, GOLPH3L, GORAB, GOT1, GPA33, GPAM,
GPAT3, GPC4, GPC5, GPC6, GPD2, GPHB5, GPHRB, GPR101, GPR12, GPR141, GPR143, GPR148, GPR15LG, GPR176, GPR20, GPR32, GPR52, GPR63, GPR82, GPRC5B, GPX2, GRAMD2B, GRAMD4, GRB10, GRB14,
GRB2, GREB1L, GREM2, GRHL1, GRHL2, GRIA3, GRID2, GRIK1, GRIK3, GRIN2C, GRIP1, GRIP2, GRK5, GRM1, GRM5, GRM8, GRPR, GSAP, GSDMD, GSE1, GSG1L, GSN, GSR, GSTA4, GSTM3,
GSTZ1, GTF2H1, GTF3C5, GUCY1A2, GUCY2D, GUCY2F, GXYLT2, GYPB, GYPC, GYPE, GYS2, H3-5, HAAO, HACE1, HACL1, HAO1, HAR1B, HAS2, HAS2-AS1, HAT1, HAUS3, HAUS7, HCCAT5, HCCS, HCG22,
HDAC9, HDDC2, HDGFL2, HDGFL3, HDHD2, HDLBP, HEATR5A, HEATR6, HECA, HECW2, HELLS, HELQ, HELT, HERC2P4, HERC6, HGC6.3, HGFAC, HGSNAT, HHIP, HHIPL1, HHLA2, HIBCH, HIC2, HIGD1C, HIPK2,
HIVEP2, HK2, HK3, HLA-E, HLA-L, HMGA2, HMHB1, HMX1, HNF1B, HNMT, HNRNPD, HNRNPLL, HOPX, HOXA1, HOXD1, HOXD3, HPF1, HPS3, HPSE, HPSE2, HRH2, HS3ST3A1, HS3ST5, HS6ST1, HSBP1,
HSD11B1, HSD3B1, HSDL1, HSF2, HSF2BP, HSP90AB1, HSP90AB2P, HSP90B3P, HTN3, HTR1F, HTR2C, HTR3B, HTR4, HTRA3, HULC, HUS1B, HYKK, IBSP, ICMT, ID2, ID2B, IDH3G, IER3IP1, IFI27L1, IFNAR1,
IFNGR1, IFT52, IFT88, IGF1R, IGF2BP1, IGF2R, IGFBP7, IGSF5, IGSF9B, IKBKB, IKZF1, IL12RB2, IL13RA2, IL15, IL1A, IL1R1, IL1R2, IL1RAPL2, IL20RA, IL20RB, IL22RA2, IL33R, IL36A, IL36RN, IL37,
INHBA, INHBB, INIP, INO80D, INPP4A, INPP4B, INPP5A, INPP5D, INPP5F, INSIG2, INSR, INSYN1, INSYN2B, INTS10, INTS13, INTS4P1, INTS6L, IPCEF1, IQCK, IQGAP1, IQGAP2, IQGAP3, IQSEC1, IQSEC2, IRAK1BP1,
IRF2BP2, IRF2BPL, IRF4, IRF7, IRF8, IRS1, IRS2, IRS4, IRX1, IRX2-DT, IRX3, IRX4, ISG20, ISX, ITGA11, ITGA6, ITGA9, ITGB1, ITGB1BP1, ITIH4, ITIH6, ITLN2, ITM2C, ITPK1, ITPR1,
ITSN1, IVD, IVNS1ABP, IWS1, IYD, JADE1, JAG1, JARID2, JPH3, JUN, KANK2, KAT6B, KATNAL2, KAZN, KBTBD11, KBTBD12, KBTBD8, KC6, KCMF1, KCNA1, KCNA5, KCNAB1, KCNE1, KCNE2, KCNE5,
KCNF1, KCNH1, KCNIP1, KCNIP4, KCNIP4-IT1, KCNJ2, KCNK10, KCNK16, KCNK5, KCNN2, KCNN3, KCNQ1OT1, KCNRG, KCNS2, KCNS3, KCNT1, KCNV1, KCTD12, KCTD19, KCTD8, KDF1, KDM2A, KDM4C, KDM5A, KDM5B,
KDM7A, KDM8, KDR, KHDRBS3, KIAA0040, KIAA0087, KIAA0513, KIAA1210, KIF12, KIF14, KIF16B, KIF20B, KIF21A, KIF26A, KIF2B, KIF2C, KIF3A, KIF4A, KIF4B, KIF5C, KIRREL1, KIT, KITLG, KLB, KLF14,
KLF17, KLF2, KLF4, KLF7, KLHDC4, KLHDC7A, KLHL13, KLHL20, KLHL29, KLHL36, KLHL6, KLHL8, KLK10, KLK4, KLK5, KLK6, KLK9, KLRA1P, KLRB1, KLRD1, KLRG2, KMT2A, KMT5B, KRABD4, KRT40,
KRT72, KRTAP10-12, KRTAP20-3, KRTAP5-4, KRTAP5-5, KSR2, KYNU, L3MBTL4, LACC1, LAG3, LAMA1, LAMA2, LAMA4, LAMB3, LAMC1, LAMC2, LAMP5, LANCL3, LAPTM4A, LARGE1, LARP4, LARP4B, LARP6, LARS2, LATS2,
LCE4A, LCLAT1, LCOR, LCORL, LDLRAD1, LDLRAD2, LDLRAD4, LECT2, LEFTY2, LEKR1, LEUTX, LFNG, LGALS13, LGALS14, LGALS3BP, LGSN, LHFPL1, LHFPL4, LHFPL6, LHFPL7, LHX1, LHX3, LHX5, LIFR, LILRB1,
LILRP2, LIMD1, LIMS1, LIMS3, LINC00051, LINC00052, LINC00158, LINC00173, LINC00242, LINC00244, LINC00293, LINC00310, LINC00323, LINC00469, LINC00472, LINC00473, LINC00474, LINC00523, LINC00574, LINC00588, LINC00593, LINC01558, LINC01565, LINC01587, LINC01599,
LINC01600, LINC02694, LINC02870, LINC02872, LINC02902, LINC02914, LINC02915, LINC03040, LINC03124, LIPC, LITAF, LLPH, LMBR1L, LMBRD1, LMNTD2, LMO1, LMO2, LMO7, LMTK2, LNPEP, LNPK, LNX1, LNX2, LOC100126784, LOC100130264,
LOC100130331, LOC100130872, LOC100130987, LOC100132831, LOC100133920, LOC100190940, LOC100271832, LOC146481, LOC153910, LOC1720, LOC256880, LOC283856, LOC283914, LOC284632, LOC284661, LOC285074, LOC285692, LOC285768, LOC286238, LOC286359, LOC339568, LOC375196, LOC389033, LOC401052, LOC401127,
LOC401242, LOC402644, LOC441204, LOC441454, LOC441666, LOC553137, LOC641746, LOC642846, LOC643486, LOC644936, LOC646214, LOC653486, LOC654342, LOC728613, LOC729609, LOC730101, LOC90246, LONRF1, LONRF2, LONRF3, LOXHD1, LOXL1, LOXL2, LOXL4, LPAR1,
LPCAT1, LPCAT4, LPIN1, LPP, LRATD2, LRBA, LRFN5, LRIG1, LRIG2, LRIG3, LRMDA, LRP1, LRP12, LRP1B, LRP2BP, LRP6, LRP8, LRR1, LRRC1, LRRC17, LRRC27, LRRC28, LRRC36, LRRC37A2, LRRC3B,
LRRC40, LRRC4C, LRRFIP1, LRRFIP2, LRRK2, LRRTM1, LRRTM4, LSM14A, LSM3, LSM4, LSM6, LSM7, LTV1, LUZP2, LUZP4, LYPD6, LYPLAL1, LZTS1, MAB21L4, MACF1, MACIR, MACROD2, MAD1L1, MAD2L1, MAF,
MAGEA8, MAGEA9, MAGEB16, MAGEB18, MAGEB2, MAGEC1, MAGEC2, MAGEC3, MAGED1, MAGEF1, MAGI1, MAL2, MAML3, MAN1C1, MAN2A2, MAN2B2, MANF, MAOA, MAP2, MAP2K5, MAP3K1, MAP3K2, MAP3K20, MAP3K7, MAP3K9,
MAP4K3, MAP7D2, MAP9, MAPK4, MAPK8, MAPRE2, MARCKS, MARCO, MARVELD3, MAST4, MAT2B, MATCAP2, MATN1, MATN3, MAU2, MAX, MB21D2, MBD2, MBD5, MBIP, MBL2, MBOAT1, MBP, MC4R, MCC

Link: http://www.ncbi.nlm.nih.gov/gene/860
